# Tukel syndrome

Organism: Homo sapiens
Source: Enrichr library Rare Diseases AutoRIF Gene Lists
Set type: genes associated with a disease
Resource: https://amp.pharm.mssm.edu/geneshot/

Genes (12):
- CAD (carbamoyl-phosphate synthetase 2, aspartate transcarbamylase, and dihydroorotase)
- ATL1 (atlastin GTPase 1)
- KIF21A (kinesin family member 21A)
- PAX3 (paired box 3)
- TUBB3 (tubulin beta 3 class III)
- TBX3 (T-box transcription factor 3)
- TWIST2 (twist family bHLH transcription factor 2)
- TWIST1 (twist family bHLH transcription factor 1)
- TUBB2B (tubulin beta 2B class IIb)
- ANTXR2 (ANTXR cell adhesion molecule 2)
- GALNS (galactosamine (N-acetyl)-6-sulfatase)
- PHOX2A (paired like homeobox 2A)
